spherocytosis
Mus musculus (genes given as human orthologs), Harmonizome dataset MPO Gene-Phenotype Associations

The presence of erythrocytes that are sphere-shaped. (Human Phenotype Ontology, HP_0004444)

Link: http://www.informatics.jax.org/searches/Phat.cgi?id=MP:0002812
Set type: phenotype
Association: gene-phenotype associations from phenotyping studies of knockout mice
Measurement: association by various assays depending on phenotype

Genes (13):
- EPB41 (erythrocyte membrane protein band 4.1)
- SLC4A1 (solute carrier family 4 member 1 (Diego blood group))
- EPB42 (erythrocyte membrane protein band 4.2)
- SPTB (spectrin beta, erythrocytic)
- SPTA1 (spectrin alpha, erythrocytic 1)
- SLC20A1 (solute carrier family 20 member 1)
- BNIP3L (BCL2 interacting protein 3 like)
- ADD1 (adducin 1)
- PRDX2 (peroxiredoxin 2)
- TF (transferrin)
- ADD2 (adducin 2)
- DMTN (dematin actin binding protein)
- ANK1 (ankyrin 1)
